Organism: Drosophila melanogaster
Source: FlyBase phenotype annotations (phenotypic class, or the anatomical structure affected)

Genes whose perturbation gives this phenotype (1):
- insc (inscuteable): insc<3> PMID:7615665

Phenotype: muscle cell of abdominal 4 ventral oblique muscle 3
Any muscle cell (FBbt:00005074) that is part of some abdominal 4 ventral oblique muscle 3 (FBbt:00058606).
Identifier: FBbt:00000794
Synonyms: A4 VO3 cell
Parent terms: is a muscle cell of A1-7 ventral oblique muscle 3; is a abdominal 4 ventral oblique muscle cell; part of abdominal 4 ventral oblique muscle 3
